Organism: Homo sapiens
Source: Harmonizome dataset TargetScan Predicted Conserved microRNA Targets
Set type: microRNA
Association: target gene-microRNA associations predicted using conserved miRNA seed sequences
Measurement: association by computational motif search

Genes (203):
CTTNBP2, MYCBP2, TK2, GNAI3, CDK5R2, RNF126, SH3GL1, ZBTB7B, SRRM4, STK35, ZNF280C, AKAP9, AZIN1, PPP4R3A, CTBP2, GAPVD1, YES1, PTBP2, DLAT, TPM4, CELF6, PRRX1, MECOM, LHX5, FOXL2,
MARF1, CALM1, ODC1, AGBL5, APPL2, COL6A3, DNAJB6, RCL1, ENPEP, SYNRG, STK3, SEC24A, PFKFB3, RANBP2, DLST, CERS2, FKBP2, CORO1C, GDNF, MRPS26, ALDH5A1, PPP4R3B, ADCY6, GRM5, MRC2,
NCKAP5L, SOX11, OSBPL8, KAT2A, CELF4, STX5, ELF2, POU4F1, MSN, SENP1, FGF1, KCTD20, FLOT2, VAT1, NUMA1, TAGLN2, THRAP3, MYH9, ARHGDIA, IP6K1, TIMM8A, TRIM56, SPPL3, CSRNP2, TPI1,
WIPI2, ZC3H10, AGK, SCN1A, RAB3IP, VAPB, RCE1, ZNF385A, PALD1, SLC2A12, GABARAPL1, ACAN, SHISA9, ZNF276, SLC39A7, LRFN1, CHD3, ARHGEF2, PPP1R9B, SIRAL2, ST13, FBXL20, NELFA, MINK1, USF3,
CORO1B, HPCAL4, TMEM64, FAM117B, CSF2, SRSF2, RBBP4, CDC42, RASGRP3, TGIF2, FBXL2, RRAGD, CGGBP1, VAV3, CDIP1, EIF5A, MAP3K13, FOSL2, RTN4RL1, PREX1, ANGPTL4, CALML4, TMEM178B, RETREG1, DAPK2,
DDX3X, KMT5A, ACHE, ABCA3, GRAMD1A, CLTC, GLI3, MAML3, VCP, BCL2L2, ADGRB1, TLX2, ACSL4, SREK1, TSEN15, CACUL1, STAM, HIC2, FURIN, SFXN5, CTNND1, NAA40, ZFP91, OTX1, TNK2,
ARFIP2, TFE3, STX1A, NPTX1, PPP2R5D, SASH1, GOLGA3, CCDC117, CDR2L, LASP1, CYRIA, PAPPA, USP2, BCL2L1, THUMPD3, MLH3, SNX18, GZF1, CREBZF, HAPLN1, WASF2, SLAIN2, AREL1, BAZ2A, ABHD15,
TTBK1, NFAT5, TGFBR1, LPGAT1, SNX30, FAM13A, SECISBP2L, NIPA1, CD47, DNAL1, SFMBT2, DENND11, KLHL24, INO80D, KLHDC10, NOS1AP, BACH1, PIK3R2, CREB1, TTYH3, ATOH8, UCK2, KPNA6, RAB14, INSR,
MIDEAS, ATG13, TNNI1

Set: hsa-miR-4281
Link: http://www.targetscan.org/cgi-bin/targetscan/vert_70/targetscan.cgi?mirg=hsa-miR-4281
